Disease: autosomal recessive cerebral atrophy
Species: Homo sapiens
Database: GenCC gene-disease validity submissions
Identifier: MONDO:0018218

Genes (1):
- TMPRSS4 (transmembrane serine protease 4): supportive (autosomal recessive, Orphanet) PMID:23957953
